PD085921
Homo sapiens, Probes & Drugs

Targets (39):
- ACVR1 (activin A receptor type 1): biochemical pActivity 5.4
- AKT1 (AKT serine/threonine kinase 1): biochemical pActivity 5.3
- AKT2 (AKT serine/threonine kinase 2): biochemical pActivity 5.1
- AKT3 (AKT serine/threonine kinase 3): biochemical pActivity 5.5
- AURKB (aurora kinase B): biochemical pActivity 6.0
- CAMK2B (calcium/calmodulin dependent protein kinase II beta): biochemical pActivity 5.5
- CAMK2D (calcium/calmodulin dependent protein kinase II delta): biochemical pActivity 6.0
- CAMK2G (calcium/calmodulin dependent protein kinase II gamma): biochemical pActivity 5.5
- CDC42BPA (CDC42 binding protein kinase alpha): biochemical pActivity 6.0
- CDK2 (cyclin dependent kinase 2): biochemical pActivity 5.9
- CHEK2 (checkpoint kinase 2): biochemical pActivity 6.0
- CLK4 (CDC like kinase 4): biochemical pActivity 6.4
- CSNK2A1 (casein kinase 2 alpha 1): biochemical pActivity 5.3
- HIPK4 (homeodomain interacting protein kinase 4): biochemical pActivity 5.3
- MAP2K2 (mitogen-activated protein kinase kinase 2): biochemical pActivity 5.5
- MAP4K2 (mitogen-activated protein kinase kinase kinase kinase 2): biochemical pActivity 5.8
- MAP4K5 (mitogen-activated protein kinase kinase kinase kinase 5): biochemical pActivity 6.0
- MAPKAPK2 (MAPK activated protein kinase 2): biochemical pActivity 5.2
- MKNK2 (MAPK interacting serine/threonine kinase 2): biochemical pActivity 5.1
- MST1R (macrophage stimulating 1 receptor): biochemical pActivity 5.5
- PAK1 (p21 (RAC1) activated kinase 1): biochemical pActivity 5.1
- PBK (PDZ binding kinase): biochemical pActivity 5.3
- PHKG2 (phosphorylase kinase catalytic subunit gamma 2): biochemical pActivity 6.2
- PIM3 (Pim-3 proto-oncogene, serine/threonine kinase): biochemical pActivity 5.4
- PLK4 (polo like kinase 4): biochemical pActivity 5.7
- PRKAA1 (protein kinase AMP-activated catalytic subunit alpha 1): biochemical pActivity 5.8
- PRKCD (protein kinase C delta): biochemical pActivity 5.5
- PRKCG (protein kinase C gamma): biochemical pActivity 5.4
- PRKCI (protein kinase C iota): biochemical pActivity 5.8
- PRKCQ (protein kinase C theta): biochemical pActivity 6.2
- PRKD2 (protein kinase D2): biochemical pActivity 5.1
- PRKD3 (protein kinase D3): biochemical pActivity 5.8
- PRKG1 (protein kinase cGMP-dependent 1): biochemical pActivity 5.9
- ROCK1 (Rho associated coiled-coil containing protein kinase 1): biochemical pActivity 6.8
- ROCK2 (Rho associated coiled-coil containing protein kinase 2): biochemical pActivity 7.81
- SGK2 (serum/glucocorticoid regulated kinase 2): biochemical pActivity 6.3
- SLK (STE20 like kinase): biochemical pActivity 5.2
- STK17A (serine/threonine kinase 17a): biochemical pActivity 5.8
- STK3 (serine/threonine kinase 3): biochemical pActivity 5.8
